# Hiv

Organism: Homo sapiens
Source: miEAA, MNDR precursor

microRNAs (407):
hsa-mir-1297, hsa-mir-30e, hsa-mir-302b, hsa-mir-499a, hsa-mir-302d, hsa-mir-181c, hsa-mir-378c, hsa-mir-210, hsa-mir-675, hsa-mir-3151, hsa-mir-1287, hsa-mir-1915, hsa-mir-523, hsa-mir-132, hsa-mir-302c, hsa-mir-526b, hsa-mir-610, hsa-mir-1224, hsa-mir-93, hsa-mir-642a, hsa-mir-424, hsa-mir-33a, hsa-mir-147b, hsa-mir-1258, hsa-mir-502,
hsa-mir-532, hsa-mir-600, hsa-mir-668, hsa-mir-208a, hsa-mir-1234, hsa-mir-371a, hsa-mir-493, hsa-mir-384, hsa-let-7e, hsa-mir-20a, hsa-mir-582, hsa-mir-1469, hsa-mir-373, hsa-mir-552, hsa-mir-2861, hsa-mir-628, hsa-mir-520d, hsa-mir-127, hsa-mir-148a, hsa-mir-99b, hsa-mir-598, hsa-mir-10b, hsa-mir-589, hsa-mir-152, hsa-mir-32,
hsa-mir-31, hsa-mir-483, hsa-mir-199b, hsa-mir-1303, hsa-mir-561, hsa-mir-195, hsa-mir-1827, hsa-mir-30d, hsa-mir-340, hsa-mir-663a, hsa-mir-200c, hsa-mir-383, hsa-mir-874, hsa-mir-873, hsa-mir-190b, hsa-mir-615, hsa-mir-935, hsa-mir-492, hsa-mir-1227, hsa-mir-539, hsa-mir-18b, hsa-mir-361, hsa-mir-548c, hsa-mir-520g, hsa-mir-134,
hsa-mir-449b, hsa-mir-1293, hsa-mir-635, hsa-mir-302a, hsa-mir-147a, hsa-mir-1299, hsa-mir-449c, hsa-mir-451a, hsa-mir-92b, hsa-mir-1246, hsa-mir-612, hsa-mir-624, hsa-mir-596, hsa-mir-519b, hsa-mir-186, hsa-mir-372, hsa-mir-337, hsa-mir-1271, hsa-mir-193a, hsa-mir-374b, hsa-mir-671, hsa-mir-2355, hsa-mir-503, hsa-mir-198, hsa-mir-378h,
hsa-mir-507, hsa-mir-1183, hsa-mir-627, hsa-mir-1266, hsa-mir-146b, hsa-mir-718, hsa-mir-95, hsa-mir-365b, hsa-mir-1179, hsa-mir-625, hsa-mir-647, hsa-mir-599, hsa-mir-758, hsa-mir-663b, hsa-mir-574, hsa-mir-497, hsa-mir-298, hsa-mir-520e, hsa-mir-204, hsa-mir-378a, hsa-mir-659, hsa-mir-572, hsa-mir-425, hsa-mir-137, hsa-mir-190a,
hsa-mir-431, hsa-mir-28, hsa-mir-421, hsa-mir-362, hsa-mir-640, hsa-mir-744, hsa-mir-1245b, hsa-mir-614, hsa-mir-185, hsa-mir-150, hsa-mir-381, hsa-mir-1236, hsa-mir-520c, hsa-mir-375, hsa-mir-1290, hsa-mir-363, hsa-mir-183, hsa-mir-551a, hsa-mir-188, hsa-let-7b, hsa-mir-1909, hsa-mir-367, hsa-mir-325, hsa-mir-605, hsa-mir-378i,
hsa-mir-22, hsa-mir-323b, hsa-mir-595, hsa-mir-19a, hsa-mir-422a, hsa-mir-1301, hsa-mir-142, hsa-mir-500a, hsa-mir-181d, hsa-mir-642b, hsa-mir-636, hsa-mir-205, hsa-mir-494, hsa-mir-107, hsa-mir-1273c, hsa-mir-570, hsa-mir-30b, hsa-mir-376c, hsa-mir-632, hsa-mir-488, hsa-mir-345, hsa-mir-510, hsa-mir-15a, hsa-mir-151a, hsa-mir-508,
hsa-mir-299, hsa-mir-527, hsa-mir-342, hsa-mir-411, hsa-mir-922, hsa-mir-1181, hsa-mir-3196, hsa-mir-122, hsa-mir-323a, hsa-mir-617, hsa-mir-633, hsa-let-7d, hsa-mir-557, hsa-mir-379, hsa-mir-708, hsa-mir-23a, hsa-mir-544b, hsa-mir-602, hsa-mir-27a, hsa-mir-429, hsa-mir-650, hsa-mir-1245a, hsa-mir-423, hsa-mir-214, hsa-mir-619,
hsa-mir-591, hsa-mir-34a, hsa-mir-106b, hsa-mir-100, hsa-mir-520h, hsa-mir-377, hsa-mir-621, hsa-mir-365a, hsa-mir-517c, hsa-mir-611, hsa-mir-3186, hsa-mir-33b, hsa-mir-765, hsa-mir-603, hsa-mir-1202, hsa-mir-1323, hsa-mir-517a, hsa-mir-662, hsa-mir-519c, hsa-mir-933, hsa-mir-200a, hsa-mir-3148, hsa-mir-518c, hsa-mir-15b, hsa-mir-192,
hsa-mir-513b, hsa-mir-622, hsa-mir-99a, hsa-mir-518e, hsa-mir-519e, hsa-mir-135b, hsa-mir-944, hsa-mir-637, hsa-mir-1256, hsa-mir-297, hsa-mir-300, hsa-mir-17, hsa-mir-29c, hsa-mir-661, hsa-mir-548b, hsa-mir-296, hsa-mir-657, hsa-mir-544a, hsa-mir-522, hsa-mir-409, hsa-mir-139, hsa-let-7g, hsa-mir-187, hsa-mir-495, hsa-mir-301a,
hsa-mir-641, hsa-mir-608, hsa-mir-330, hsa-mir-616, hsa-mir-143, hsa-mir-1249, hsa-mir-500b, hsa-mir-302e, hsa-mir-520a, hsa-mir-545, hsa-mir-658, hsa-mir-326, hsa-mir-504, hsa-mir-489, hsa-mir-302f, hsa-mir-1229, hsa-mir-320a, hsa-mir-378b, hsa-mir-3940, hsa-mir-328, hsa-mir-575, hsa-mir-125a, hsa-mir-648, hsa-mir-23b, hsa-mir-18a,
hsa-mir-1305, hsa-mir-25, hsa-mir-490, hsa-mir-1180, hsa-mir-452, hsa-mir-654, hsa-mir-584, hsa-mir-524, hsa-mir-338, hsa-mir-542, hsa-mir-1286, hsa-mir-1471, hsa-mir-630, hsa-mir-182, hsa-let-7i, hsa-mir-197, hsa-mir-2110, hsa-mir-498, hsa-mir-30a, hsa-mir-208b, hsa-mir-1231, hsa-mir-378e, hsa-mir-346, hsa-mir-655, hsa-mir-98,
hsa-mir-520b, hsa-mir-487b, hsa-mir-601, hsa-mir-320e, hsa-mir-571, hsa-mir-450b, hsa-mir-34c, hsa-mir-202, hsa-mir-20b, hsa-mir-885, hsa-mir-769, hsa-mir-331, hsa-mir-148b, hsa-mir-513c, hsa-mir-519d, hsa-mir-760, hsa-mir-499b, hsa-mir-1228, hsa-mir-646, hsa-mir-520f, hsa-mir-378f, hsa-mir-505, hsa-mir-196b, hsa-mir-564, hsa-mir-145,
hsa-mir-374a, hsa-mir-151b, hsa-mir-583, hsa-mir-451b, hsa-mir-130b, hsa-mir-27b, hsa-mir-1322, hsa-mir-216a, hsa-mir-491, hsa-mir-1275, hsa-mir-376b, hsa-mir-370, hsa-mir-766, hsa-mir-484, hsa-mir-10a, hsa-mir-593, hsa-mir-96, hsa-mir-410, hsa-mir-26b, hsa-mir-378g, hsa-mir-711, hsa-mir-487a, hsa-mir-525, hsa-mir-454, hsa-mir-193b,
hsa-mir-212, hsa-mir-1296, hsa-mir-140, hsa-mir-200b, hsa-mir-141, hsa-mir-449a, hsa-mir-448, hsa-mir-382, hsa-let-7c, hsa-mir-577, hsa-mir-432, hsa-mir-455, hsa-mir-629, hsa-mir-136, hsa-mir-34b, hsa-mir-154, hsa-mir-191, hsa-mir-590, hsa-mir-106a, hsa-mir-211, hsa-mir-501, hsa-mir-485, hsa-mir-1260a, hsa-mir-3163, hsa-mir-369,
hsa-mir-592, hsa-mir-146a, hsa-mir-767, hsa-mir-4306, hsa-mir-144, hsa-mir-1247, hsa-mir-301b, hsa-mir-149, hsa-mir-518f, hsa-mir-638, hsa-mir-938, hsa-mir-130a, hsa-mir-1207, hsa-mir-324, hsa-mir-660, hsa-mir-942, hsa-mir-184, hsa-mir-215, hsa-mir-339, hsa-mir-216b, hsa-mir-567, hsa-mir-506, hsa-mir-4257, hsa-mir-652, hsa-mir-518b,
hsa-mir-206, hsa-mir-224, hsa-mir-126, hsa-mir-335, hsa-mir-511, hsa-mir-569, hsa-mir-433
